mRNA export from nucleus
Sus scrofa, Gene Ontology annotations

The directed movement of mRNA from the nucleus to the cytoplasm.

Identifier: GO:0006406
Synonyms: mRNA export from cell nucleus; mRNA export out of nucleus; mRNA transport from nucleus to cytoplasm; mRNA-nucleus export
Parent terms: is a RNA export from nucleus; is a mRNA transport; part of gene expression
Child terms with annotated genes: poly(A)+ mRNA export from nucleus (23); mRNA export from nucleus in response to heat stress (1)
Aspect: biological process
Evidence codes: IBA biological aspect of ancestor; IEA electronic annotation

Genes annotated directly (3):
- FYTTD1 (forty-two-three domain containing 1): involved in, IEA; IBA
- NCBP1 (nuclear cap binding protein subunit 1): involved in, IEA; IBA
- THOC3 (THO complex subunit 3): involved in, IEA; IBA

Genes annotated directly: involved in, IBA (7):
DDX39B, MCM3AP, NCBP2L, NUP85, NUP88, THOC6, TPR

Genes annotated directly: involved in, IEA (24):
A0A5G2QIU1 A0A8W4F892 A0A8W4FGL5 CHTOP DDX25 EIF4A3 ENY2 F1RYG3 F1RYG7 FMR1 GLE1 MAGOH NCBP3 NUP133 NUP214 NXF1 NXT1 RBM15B RBM8A SEM1 SRSF3 THOC2 XPO1 YTHDC1

Genes annotated directly: involved in, IBA; IEA (5):
- DDX39A (DExD-box helicase 39A)
- NCBP2 (nuclear cap binding protein subunit 2)
- NUP107 (nucleoporin 107)
- THOC1 (THO complex subunit 1)
- THOC5 (THO complex subunit 5)

Further genes annotated to more specific terms (11):
NUP93 PCID2 PABPN1 NXT2 ZC3H11D DDX19B NUP160 POLDIP3 ZC3H11A SARNP LOC100524144
